microRNA set: negative regulation of relaxation of cardiac muscle (GO:1901898)
Species: Mus musculus
Database: miEAA, GO Annotations indirect mature

microRNAs (3):
mmu-miR-199a-5p mmu-miR-301b-3p mmu-miR-340-5p
